ZFHX2 (zinc finger homeobox 2)
Homo sapiens, ChEA3 tissue library, endocrine glands

Content: genes co-expressed with the factor in samples of this tissue

Co-expressed genes (300):
USB1, LSS, TMEM190, IGHVII-28-2, RP4-614C10.3, MTND2P32, AC002398.9, FDPSP4, SDF2, CDIP1, ST3GAL3, C1orf159, PISD, RP11-5P22.1, OTOF, RP11-574M7.1, RHBDD2, FBXL9P, SLC47A1P1, RIPPLY2, DUX4L17, RAB9B, PMPCA, CPLX1, ACD,
AF277315.13, ACAD9, LRRC73, INHA, DAP3P2, PLPP6, LIPT2, AZIN2, APOA1, SLC22A1, EBP, ZDHHC9, DUSP9, XXBAC-BPG111L9.8, MCAT, SLC5A6, ISOC2, HIPK4, FAM86HP, RP11-613E4.5, KATNB1, MAGEA13P, SSC4D, TNRC18P2, MVD,
KPTN, CYMP, JOSD2, TESK1, PPCDC, RAP2CP1, VAX2, ERG28, INSL3, MRPL30P1, RUFY4, BARHL2, GABRR2, TMEM97, SIGMAR1, MRAP, VSIG10L, TSNAXIP1, AC069513.1, MTCO1P12, KRT3, SBK1, NDUFA6, GNRH2, NOP56P1,
LRRC63, AC243945.1, NANOGNBP3, SCB-64M4.1, CENPVL3, RRH, DKK4, TBC1D3E, DUSP8P5, RP11-344L21.1, CT476828.20, CTA-313A17.2, TBC1D3P1, IFNWP18, OR5J2, TCP10L3, ACTL7B, RP11-1H15.1, GAST, EIF4BP3, UGT2A3, CH507-254M2.4, ACAT2, VN1R66P, RP11-572P18.2,
RP11-21C4.5, OR4A43P, IGLVIV-65, OR7E117P, RHBDD3, RP11-575M4.1, SLC2A7, TMEM150A, OR2J1, C20orf202, RP11-313H3.1, DHCR7, XTBD1P2, CDK9, SPATA31A5, TCP10L2, OR7E26P, DGAT1, RP11-146F11.3, RP11-782K4.1, RP11-571M6.15, RP11-350E12.4, BTN2A1, ASH2L, RP11-666A1.7,
A3GALT2, HNRNPCP1, CENPVL1, RP11-141O19.1, FXYD7, LRRC37A14P, SMYD5, TSPY14P, AC004941.5, RP3-520B18.1, RP11-798G7.4, GBA1LP, CD72, RP6-159A1.2, RP11-701I24.1, CTD-2651B20.4, RP11-304C16.3, KRT8P21, CH507-145C22.2, CYP4F23P, IFNWP9, RP11-995C19.2, ILF2P2, OR10V3P, KLK9,
RP11-33I11.3, CH507-9B2.4, CTC-359D24.3, PLP2, SPATA31A6, FAM90A23, SARS2, RP13-228J13.5, GGACT, NDUFB4P12, GTF2H4, RPSAP24, RP11-39E3.4, RP11-184I16.3, LRRFIP1P1, WBP4, FDX2, EMC7, FGFR4, ADARB2, UPF3AP3, AC006538.4, TMEM9, RBMX2P3, HNRNPA3P3,
RPL23AP19, RP5-837M10.1, EIF4BP6, TLCD1, ELF4, DRC4, RP11-412B14.2, NCLN, AC092106.2, KIAA1586, RPL12P23, EIF5AP4, FCER2, FAM90A24, MED11, CH17-60O17.4, YY2, RP11-88E18.1, ACTR3BP5, TPRA1, CLTB, AC080002.1, RP11-454P7.3, AC012078.2, NR0B1,
CICP4, MAGEB3, FAHD2B, GJC3, XKR6, CTC-830E23.1, TIGD6, MVK, HSPBP1, TBC1D3F, ABHD4, NSDHL, AC006014.7, BCAN, SDHAP3, TBC1D13, WDR18, FITM1, BCAP31, AHRR, HSPA8P7, MYO1A, DDX55P1, IL18BP, RP11-680E19.2,
SYPL2, FICD, RP3-522P13.2, RP11-434D2.11, RP11-526K21.2, ZNF408, RP1-66C13.4, RCE1, TBC1D3I, GALK1, TMEM81, ZNF491, LLPHP2, SEPTIN7P7, CHST13, KB-1205A7.1, KRT18P41, RP11-473O4.1, PRIMA1, RPS5P7, CMTM8, ZNF324, MOCS1, FAM197Y7, ABHD17AP3,
SQLE, CASTOR1, RP11-551L14.7, POMZP3, MTCH2, INSIG1, GPANK1, AK3P5, TMEM86A, MTND4P10, AQP12A, PSMC1P7, TDG, TYR, URAHP, RP11-38C17.1, POM121C, AC108925.1, NTS, AGRP, CNFN, DNAJC30, FAM133CP, GSTA5, CCNE1,
PSTPIP1, TREML2, COMMD5, PDCD2L, MPPED1, ENDOV, BRD3, OR7E24, STARD3, ADRM1, UPK2, CLPTM1, PMF1, SPATA31F3, CDK5RAP1, TAS1R3, RP11-468E2.6, BORCS6, MTND5P29, RPP40, BEX4, MADCAM1, GET4, ZNF230, CHCHD4
